Gene set: GTEx Prostate 20-29 vs 60-69
Species: Homo sapiens
Database: Harmonizome dataset GTEx Tissue-Specific Aging Signatures
Description: aging signature described by "GTEx [Tissue] [Background Age] vs [Sample Age]" (Genotype Tissue Expression)
Set type: tissue sample
Association: gene-tissue sample associations by differential expression of gene across tissue samples
Measurement: gene expression by RNA-seq

Increased expression (250):
CDKN2A, INPP5D, IGHG2, KLRG1, PCDHB9, ZMAT3, MS4A1, PAGE4, CDKN2B-AS1, CD69, GXYLT2, FAS, LAX1, PYHIN1, IGHV3-23, IGKJ2, ACSS3, CD22, IGKV1-5, IGHG4, IGKC, EOMES, IGLC2, LIN7A, LINC01426,
IGKJ3, PLEKHA2, GPX8, MEI1, BTK, CXCR4, IGLV2-14, JCHAIN, LINC00877, PSTPIP1, PCDHB16, ADA, IGFBP3, IRF2BP2, IGHG1, MSC-AS1, MB21D2, RARRES2, IGHA1, RPL4, RPL9, ZNF438, CD79A, SLC2A3, CDK15,
ETV1, TBX19, CD37, TAF5LP1, PCDHB14, IGKJ1, TESPA1, NAV3, IGLV2-23, EIF3H, PODNL1, PPP1R15A, TMEM71, SLC16A4, IGKV3-15, IGKV3-20, IGHM, FGD3, SH3KBP1, IFT52, IGKV3-11, BICC1, CALB2, IGKV4-1, CNIH3,
PLXDC2, SPIB, TMEM45A, TMEM130, SAMSN1, RCN3, UBTD2, GPR65, DYRK3, CLMP, SLFN11, NCF4, CCL4, DUSP5, IGLV3-21, IGLV1-51, SETBP1, EDIL3, KIFAP3, ITGAM, SLC16A2, RALA, PID1, CD28, LOC100130691,
C5AR1, NOX4, FLRT2, CNKSR3, OSM, PTCHD4, CDH11, IGLC1, FCRL5, HSPA1B, CST7, MS4A2, CCDC88B, IGLC3, RAB28, CREG1, IER5L, BEST1, RHEX, UNC13D, RAB32, MILR1, EIF3L, SAMD3, CNRIP1,
CMTM3, IGLV1-40, EEF1A1, EDA2R, RPL7, JUN, POC1B, KATNBL1, CCN1, ECHDC1, FXYD5, FCRL3, SRI, PCA3, LRP1, SMIM3, NAALAD2, PADI2, PCDHB7, MIR4435-2HG, RPL31, SERTAD3, RGL1, ATF3, ZFP36L1,
RPL30, BLOC1S5, MXD1, FAIM2, PLCB2, IGKJ4, PNRC1, HSPA1A, NIBAN3, VNN2, CD33, HDC, TPT1, ACSL6-AS1, CD48, CD72, IFI27L2, BCAT1, SP140, LRP1B, IGHA2, NTNG1, LRRN4CL, UBC, ANXA2R-AS1,
LCP2, GEM, BHLHE40, RPL32, GFRA1, SLC38A5, SH2D1A, NT5C3A, LMO3, IGF1, DPYD, ARHGEF6, MFAP4, TRPC4, LOC102724323, HCST, RPS3A, TRIM22, BOD1, LINC00294, LIF, SNX3, RPL22, SRGAP2, ATP10D,
GRIK1, LOC339260, MS4A14, RAB44, SEC11A, RPS8, ZNF460-AS1, C4orf33, SNX5, CYTIP, MGP, PCNP, CNTN4, JDP2, TBC1D19, IGHG3, ARRB2, RABEPK, IL34, RPL21, KCND3, BABAM2, MED21, TPK1, NR4A2,
LOC101927661, ARNT, NFE2L2, CHCHD6, PJA1, STK38, BST2, TMC8, GNG2, RPL17P50, ACAP1, SLC2A13, PTGES3, UPF3B, DESI2, PCOLCE, AVEN, HAPSTR1, JOSD1, A2M, RPL39, CLDND1, ACVR1C, C2orf76, RHOJ

Decreased expression (250):
KIF1A PACSIN2 NOC2LP1 ZNF229 ZFP41 ZSCAN25 TST ATP2A3 REG4 PTPRJ ZNF778 ZNF587B SH3RF1 MRPL20-AS1 MOCS3 CLGN TFIP11 CA4 ZNF223 TBC1D30 VMAC KIF13B KCNQ3 ZNF154 SLC22A17
GTF3C4 KMT2D ZBTB42 GNMT KDM4B LINC02614 SGSH PTCD1 LINC00092 ZNF446 ZNF671 ACP5 DPH1 RALGAPB PCDH1 SEC14L1P1 FADS2 CCNI2 DOLK ZBTB39 ZNF282 IGF1R CPM ZNF530 OGFOD3
TACC2 KSR2 RPUSD2 ZNF551 HPS6 DPP9-AS1 LGI3 CHD8 ZNF544 CNOT11 SLC16A8 PLPP1 OPLAH PDE9A SNX22 IFNLR1 SLC29A2 ZNF3 AKAP1 RXRA TBC1D8 ZNF697 CHD7 SEC16A PCAT4
CACNA1B ZIK1 CACNB4 OR2A7 IL36R QRICH1 CCDC142 TECPR1 ZNF730 GPR62 NSMCE1-DT INTS5 DNASE1L1 BEND3 RWDD2A GRIN2D TWNK ZNF324 PTPRF ZNF304 SLC52A3 TRNT1 PRPF38B CBR3-AS1 CHAMP1
MYO10 PIGM DDX28 CCNJ ZNF155 EEF1A2 TMEM179B SCAMP4 KIF5C ZNF777 ZNF773 TRIM62 PPP1R13B NPLOC4 ANAPC1P4 SPIN3 DIPK1C ZDHHC24 KATNIP NEDD4L ZZEF1 TGFBRAP1 HR ATP2C1 ZNF45
SPHK2 CORO1B TBL3 WNK2 CNPPD1 SYT13 ALAD GDPGP1 ADCY6 FASTKD5 WNK3 TMEM223 ZNHIT2 RAD54L2 NUP214 HIP1R TTC38 PPP1R26 CASZ1 SLC8A2 CPAMD8 KMT2B PDXDC2P SHISA2 GP2
CYB561 POU2F1-DT PHF21B GRID2IP RTL10 GTF3C1 IL17RC RERE PHGDH PROSER1 SLC15A1 PPFIA3 ALG12 GGT1 REEP6 HMGXB3 ATP2C2 FEN1 SOWAHA CYB561D2 CAPS SLC2A5 NALF2 RPS21-DT TENM1
SRCAP GPN2 TRIM13 PRRC2A SLC7A8 UNC13B ZNF687 FHDC1 ZNF513 ZNF772 RAB43 ARFGEF3 HID1 C17orf107 LOC105370941 UNC5D NME6 BHLHA15 MED26 ZDHHC12 SEMA4G CDC42BPB AK7 SUPT6H SLC27A2
EXOC7 KIF1C-AS1 ZNF674-AS1 ZNF629 SLC35E1 ZNF239 CTDP1 FLNB ABCC8 HMG20B SGSM2 USP19 ZNF75A VPS39 LINC01095 ZNF528-AS1 TARBP1 MASP2 FGFRL1 MAPK8IP2 CD177 ZBTB45 ZNF335 LURAP1 IFRD2
H1-0 ZNF324B FCN2 PPIAP39 SLC37A1 DMXL1 COG8 PRR18 PLXNB1 DNALI1 DHRS7 GPR75 CSTF1 INE1 MUC12 P3H2 DBR1 DLEC1 ZBTB7B RAB11B-AS1 FIGNL2 UTP15 HTT ARHGEF5 ZNF606
